Dicumarol Action Pathway
Rattus norvegicus, PathWhiz, Enrichment Map gene sets

Identifier: PW000313
Note: members projected from human orthologs

Genes (18):
Fgb, F8, F12, Klkb1, Plg, F2, F10, F3, Vkorc1, F9, F13a1, Plat, Ggcx, Fgg, Fga, F7, Col1a1, F13b
